# Steatohepatitis

Organism: Homo sapiens
Source: DisGeNET, curated associations
Class: Disease or Syndrome

Associated genes (88):
- APOB (apolipoprotein B): score 0.50; CTD; 2 papers
- PNPLA3 (patatin like domain 3, 1-acylglycerol-3-phosphate O-acyltransferase): score 0.50; CTD; 1 papers
- CYP19A1 (cytochrome P450 family 19 subfamily A member 1): score 0.43; CTD; 1 papers
- LDLR (low density lipoprotein receptor): score 0.43; CTD; 1 papers
- ATP7B (ATPase copper transporting beta): score 0.42; CTD; 1 papers
- CYP2E1 (cytochrome P450 family 2 subfamily E member 1): score 0.40; CTD; 1 papers
- GPT (glutamic--pyruvic transaminase): score 0.40; CTD; 1 papers
- LEP (leptin): score 0.40; CTD; 6 papers
- MTTP (microsomal triglyceride transfer protein): score 0.40; CTD; 1 papers
- NFE2L2 (NFE2 like bZIP transcription factor 2): score 0.40; CTD; 1 papers
- PPARA (peroxisome proliferator activated receptor alpha): score 0.40; CTD; 1 papers
- SREBF1 (sterol regulatory element binding transcription factor 1): score 0.40; CTD; 1 papers
- TLR4 (toll like receptor 4): score 0.40; CTD; 2 papers
- TNF (tumor necrosis factor): score 0.40; CTD; 1 papers
- SIRT1 (sirtuin 1): score 0.40; CTD; 5 papers
- FGF21 (fibroblast growth factor 21): score 0.40; CTD; 1 papers
- MIR34A (microRNA 34a): score 0.40; CTD; 1 papers
- PPARD (peroxisome proliferator activated receptor delta): score 0.39; CTD; 1 papers
- PLIN2 (perilipin 2): score 0.38; CTD; 1 papers
- PTEN (phosphatase and tensin homolog): score 0.38; CTD; 1 papers
- NR1I2 (nuclear receptor subfamily 1 group I member 2): score 0.38; CTD; 1 papers
- CCL2 (C-C motif chemokine ligand 2): score 0.37; CTD; 1 papers
- LEPR (leptin receptor): score 0.36; CTD; 2 papers
- UCP2 (uncoupling protein 2): score 0.36; CTD; 1 papers
- XBP1 (X-box binding protein 1): score 0.36; CTD; 1 papers
- NR0B2 (nuclear receptor subfamily 0 group B member 2): score 0.36; CTD; 1 papers
- NR1H3 (nuclear receptor subfamily 1 group H member 3): score 0.36; CTD; 1 papers
- SERPINE1 (serpin family E member 1): score 0.35; CTD; 2 papers
- ATF4 (activating transcription factor 4): score 0.34; CTD; 1 papers
- CAT (catalase): score 0.34; CTD; 1 papers
- IFNA2 (interferon alpha 2): score 0.33; CTD; 1 papers
- CXCL8 (C-X-C motif chemokine ligand 8): score 0.33; CTD; 1 papers
- MAT1A (methionine adenosyltransferase 1A): score 0.33; CTD; 1 papers
- SOD1 (superoxide dismutase 1): score 0.33; CTD; 1 papers
- SOD2 (superoxide dismutase 2): score 0.33; CTD; 1 papers
- NR1H4 (nuclear receptor subfamily 1 group H member 4): score 0.33; CTD; 1 papers
- SLC13A5 (solute carrier family 13 member 5): score 0.33; CTD; 1 papers
- MIR17 (microRNA 17): score 0.33; CTD; 1 papers
- DDIT3 (DNA damage inducible transcript 3): score 0.32; CTD; 1 papers
- RIPK3 (receptor interacting serine/threonine kinase 3): score 0.32; CTD; 1 papers
- ANGPTL4 (angiopoietin like 4): score 0.32; CTD; 1 papers
- MIR150 (microRNA 150): score 0.32; CTD; 1 papers
- BIRC3 (baculoviral IAP repeat containing 3): score 0.31; CTD; 1 papers
- CEBPB (CCAAT enhancer binding protein beta): score 0.31; CTD; 1 papers
- FOXA1 (forkhead box A1): score 0.31; CTD; 1 papers
- POMC (proopiomelanocortin): score 0.31; CTD; 1 papers
- PON1 (paraoxonase 1): score 0.31; CTD; 1 papers
- SLC2A2 (solute carrier family 2 member 2): score 0.31; CTD; 1 papers
- SIRT7 (sirtuin 7): score 0.31; CTD; 1 papers
- MIR384 (microRNA 384): score 0.31; CTD; 1 papers
- STS (steroid sulfatase): score 0.30; CTD; 1 papers
- SERPINA6 (serpin family A member 6): score 0.30; CTD; 1 papers
- COL3A1 (collagen type III alpha 1 chain): score 0.30; CTD; 1 papers
- CYP1B1 (cytochrome P450 family 1 subfamily B member 1): score 0.30; CTD; 1 papers
- F2 (coagulation factor II, thrombin): score 0.30; CTD; 1 papers
- F2R (coagulation factor II thrombin receptor): score 0.30; CTD; 3 papers
- GPX1 (glutathione peroxidase 1): score 0.30; CTD; 1 papers
- GPX4 (glutathione peroxidase 4): score 0.30; CTD; 1 papers
- HADHB (hydroxyacyl-CoA dehydrogenase trifunctional multienzyme complex subunit beta): score 0.30; CTD; 1 papers
- HAS3 (hyaluronan synthase 3): score 0.30; CTD; 1 papers
- HHEX (hematopoietically expressed homeobox): score 0.30; CTD; 1 papers
- INS (insulin): score 0.30; CTD; 1 papers
- MYC (MYC proto-oncogene, bHLH transcription factor): score 0.30; CTD; 1 papers
- PSMA5 (proteasome 20S subunit alpha 5): score 0.30; CTD; 1 papers
- PTMA (prothymosin alpha): score 0.30; CTD; 1 papers
- TF (transferrin): score 0.30; CTD; 2 papers
- NREP (neuronal regeneration related protein): score 0.30; CTD; 1 papers
- SLC22A8 (solute carrier family 22 member 8): score 0.30; CTD; 1 papers
- CYP7B1 (cytochrome P450 family 7 subfamily B member 1): score 0.30; CTD; 1 papers
- NR1D1 (nuclear receptor subfamily 1 group D member 1): score 0.30; CTD; 1 papers
- GPD1L (glycerol-3-phosphate dehydrogenase 1 like): score 0.30; CTD; 1 papers
- DHRS7 (dehydrogenase/reductase 7): score 0.30; CTD; 1 papers
- CYCS (cytochrome c, somatic): score 0.30; CTD; 1 papers
- CNDP2 (carnosine dipeptidase 2): score 0.30; CTD; 1 papers
- NEIL1 (nei like DNA glycosylase 1): score 0.30; CTD; 2 papers
- MIR10B (microRNA 10b): score 0.30; CTD; 1 papers
- MIR134 (microRNA 134): score 0.30; CTD; 1 papers
- MIR139 (microRNA 139): score 0.30; CTD; 1 papers
- MIR154 (microRNA 154): score 0.30; CTD; 1 papers
- MIR183 (microRNA 183): score 0.30; CTD; 1 papers
- MIR197 (microRNA 197): score 0.30; CTD; 1 papers
- MIR219A1 (microRNA 219a-1): score 0.30; CTD; 1 papers
- MIR320A (microRNA 320a): score 0.30; CTD; 1 papers
- MIR148B (microRNA 148b): score 0.30; CTD; 1 papers
- MIR410 (microRNA 410): score 0.30; CTD; 1 papers
- MIR503 (microRNA 503): score 0.30; CTD; 1 papers
- MIR542 (microRNA 542): score 0.30; CTD; 1 papers
- MIR449C (microRNA 449c): score 0.30; CTD; 1 papers

UMLS: C2711227
